# DguR iModulon

Organism: Pseudomonas aeruginosa PAO1
Source: iModulonDB, dataset precise411
Method: independent component analysis of an RNA expression compendium
Expression variance explained: 0.10%

Member genes:
- PA5081: hypothetical protein [Nucleotide transport and metabolism]
- PA5082: ABC transporter [Amino acid transport and metabolism]
- PA5083: hypothetical protein [Translation, ribosomal structure and biogenesis]
- PA5084: oxidoreductase [Amino acid transport and metabolism]

Regulator: DguR
Function: D-glu utilization
Category: Amino Acid and Nucleotide Biosynthesis
Overlap with the known regulon: precision 75%, recall 100%
